# REACTOME_INITIATION_OF_COAGULATION_CASCADE

Organism: Mus musculus
Source: MSigDB 2026.2.Mm, Reactome pathways

Initiation of coagulation cascade

Members (22):
- Agrn (agrin)
- F10 (coagulation factor X)
- F2 (coagulation factor II)
- F3 (coagulation factor III, tissue factor)
- F5 (coagulation factor V)
- F7 (coagulation factor VII)
- F8 (coagulation factor VIII)
- F9 (coagulation factor IX)
- Gpc1 (glypican 1)
- Gpc2 (glypican 2 cerebroglycan)
- Gpc3 (glypican 3)
- Gpc4 (glypican 4)
- Gpc5 (glypican 5)
- Gpc6 (glypican 6)
- Pros1 (protein S (alpha))
- Sdc1 (syndecan 1)
- Sdc2 (syndecan 2)
- Sdc3 (syndecan 3)
- Sdc4 (syndecan 4)
- Serpinc1 (serine (or cysteine) peptidase inhibitor, clade C (antithrombin), member 1)
- Tfpi (tissue factor pathway inhibitor)
- Vwf (Von Willebrand factor)

Exact source: R-MMU-9769735
